Transcription factor: AHR (aryl hydrocarbon receptor)
Species: Homo sapiens
Database: ChEA3 tissue library, cervix
Content: genes co-expressed with the factor in samples of this tissue

Co-expressed genes (300):
FNDC3B, ANGPTL4, PLIN2, ABCG1, IGFBP3, EFL1, ELF3, UBASH3A, PDK4, STAMBPL1, CFB, PIGA, KRT16P1, KDM3A, GPRC5A, ADM, NUP62CL, KLRC3, KLRC4-KLRK1, STAT5A, ITGA2, DNAJA4, CYSRT1, SERPINB1, TRIM31,
ZNRF2, SBK3, SMOX, TMPRSS3, RP11-61L23.2, TRIM33, ERRFI1, RNF224, AKAP12, HIPK3, SLC27A2, CARD6, HTR3A, BMS1P11, HLA-U, ENO2, TSC22D2, GRB7, TCP11L2, FLNB, OAS1, CTDSPL2, IL33R, SLK, PPP1R3G,
VSIR, RP11-466H18.1, SLC34A3, SLC2A3, PTGES, PTPRH, EPS8L3, AC234582.1, TLR6, LIMCH1, SLC6A7, UTP25, MYO1E, RPL13AP20, RP11-277P12.6, ZMYND8, NTS, RP11-799D4.1, PTPRR, AFTPH, CYP1A1, CEP350, HCG4B, CP, FAM9B,
WFDC13, HMGB3P9, ATP2B1, MEGF6, OSBP2, LPIN2, TRIM29, PIM1, CD68, ZNF395, ARRDC5, SEMA4B, CACNG6, KLRC4, TRAF6, RPS2P25, ITGA5, EGLN3, TLCD5, RICTOR, GPCPD1, CREB3L3, BNIP3, C11orf86, RHOT1P1,
SACK1F, TFR2, AC234582.2, COL4A6, MED14, LIPK, CACNA1I, AC090505.5, TRIM15, HK2, HPS3, RP11-298A10.2, NUS1P1, KLRC2, RIOK3, IER3, AC010184.1, CLIC5, CD55, TRIM10, CXCR4, FOLR1, NXPE2, GRB10, RP11-564D11.3,
MUC2, ACSL5, LHFPL2, NDRG1, ICAM1, THSD4, FAHD2P1, HIPK1, EGLN1, DMXL2, AKAP10, ESYT2, PUM1, RP11-515E23.1, TNFAIP2, POFUT4, ANKRD37, RBM41, PPFIA1, GDF15, AC092881.1, P4HA1, IZUMO4, PIM2, MOB3A,
FAM107B, CAP2P1, CA9, SLC8B1, KCNE4, IPMK, SNX33, REPS2, RLF, NTN4, MUC13, GAD1, AC013444.1, AC006548.19, RAPGEF4, PARP4, BNIP2, SYDE1, SYTL4, BMP6, CDCP1, POF1B, BTBD17, SVIL, ZC3H12C,
ATAD1, RPGR, SHROOM3, ZBTB43, RHPN2, SLTM, HLA-K, CPD, RHOF, APPL1, MMP23B, AGFG1, RP11-599J14.2, TFRC, ZNF182, PLB1, PRDX3P3, AL109927.1, PHKA1, SLC16A6, NGLY1, FBXL4, MEF2A, PAQR5, WDR45,
HRH1, DAPK1, CDCA7L, TBC1D3L, ADAM17, ALOX15B, RNF19A, CHD2, PKD1P5, PGAM1P7, PGK1, RPL10, ZNF41, IBTK, RP11-393K19.1, USP53, CIDEB, IFITM10, ITGB8, TNFRSF11A, ATG14, MCPH1, FTH1, MYO15B, CDK13,
AC005943.2, KDM4C, CNOT2, HEATR5B, APEX2, GPR160, APOC3, PLOD2, HAL, DHX32, KIAA0319, ZNF672, STING1, PRSS33, RPS17, SRMS, PICALM, PSCA, CNST, SEMA4A, BRS3, CD46, UROC1, RP11-510N19.2, AK4P1,
DMD, MT1E, FRMD8, BZW1P2, SLC6A8, RP11-415I12.2, ENTREP1, TMEM87A, ACE2, MXI1, ZNF292, OSMR, PTK6, GRID1, RP11-448K10.1, MBNL2, CES1, EEPD1, WFDC10B, SPAG9, ASIC5, HSPD1P16, TBC1D3C, MYO1G, EDEM1,
KLRK1, SACK1G, ERI1, SH3BP2, EIF2AK3, ABTB1, IGKV1OR2-118, GAREM1, C1orf226, PPFIA4, MLKL, FBXO34, RP11-565P22.6, NCOA3, BAIAP3, UBE3A, CMAHP, CCN5, FOXC1, PRSS41, KLRC1, FNIP1, SMS, JMJD7-PLA2G4B, OXSR1
